# histone H4K8 acetyltransferase activity

Organism: Canis lupus familiaris
Source: Gene Ontology annotations
Aspect: molecular function
Evidence codes: IEA electronic annotation

Catalysis of the reaction: acetyl-CoA + histone H4 L-lysine (position 8) = CoA + histone H4 N6-acetyl-L-lysine (position 8).

Genes annotated directly (6):
- BRPF1 (bromodomain and PHD finger containing 1): contributes to, IEA
- BRPF3 (bromodomain and PHD finger containing 3): contributes to, IEA
- ING3 (inhibitor of growth family member 3): enables, IEA
- KAT6A (lysine acetyltransferase 6A): enables, IEA
- KAT7 (lysine acetyltransferase 7): enables, IEA
- KAT8 (lysine acetyltransferase 8): contributes to, IEA

Identifier: GO:0043996
Synonyms: histone acetylase activity (H4-K8 specific); histone acetyltransferase activity (H4-K8 specific); histone lysine N-acetyltransferase activity (H4-K8 specific)
Parent terms: is a histone H4 acetyltransferase activity
